microRNA set: GO0050840 extracellular matrix binding
Species: Homo sapiens
Database: miEAA, miRWalk GO mature

microRNAs (56):
hsa-miR-1-3p hsa-miR-101-3p hsa-miR-106a-5p hsa-miR-106b-5p hsa-miR-107 hsa-miR-10a-5p hsa-miR-124-3p hsa-miR-125a-5p hsa-miR-126-3p hsa-miR-1260b hsa-miR-133a-3p hsa-miR-134-5p hsa-miR-140-5p hsa-miR-145-5p hsa-miR-146a-5p hsa-miR-147a hsa-miR-150-5p hsa-miR-155-5p hsa-miR-15a-5p hsa-miR-15b-5p hsa-miR-16-5p hsa-miR-17-5p hsa-miR-192-5p hsa-miR-195-5p hsa-miR-200b-3p
hsa-miR-200c-3p hsa-miR-204-5p hsa-miR-205-5p hsa-miR-20a-5p hsa-miR-20b-5p hsa-miR-21-5p hsa-miR-26b-5p hsa-miR-299-5p hsa-miR-29a-3p hsa-miR-29b-3p hsa-miR-29c-3p hsa-miR-302d-3p hsa-miR-30a-3p hsa-miR-30b-5p hsa-miR-330-3p hsa-miR-335-5p hsa-miR-34a-5p hsa-miR-34b-3p hsa-miR-34b-5p hsa-miR-361-5p hsa-miR-372-3p hsa-miR-373-3p hsa-miR-378a-3p hsa-miR-383-5p hsa-miR-424-5p
hsa-miR-503-5p hsa-miR-504-5p hsa-miR-520g-3p hsa-miR-520h hsa-miR-9-5p hsa-miR-93-5p
